Organism: Homo sapiens
Source: Enrichr library lncHUB lncRNA Co-Expression
Set type: genes whose expression correlates most with the named gene across public RNA-seq samples
Resource: https://amp.pharm.mssm.edu/lnchub/

Genes (100):
ABCC2 ACAT2 ALX1 C10orf90 CA14 CABLES1 CAPN3 CDK2 CHCHD6 CLCN7 CPN1 CYP27A1 CYP51A1 DHCR7 EBP ERG28 EXTL1 FADS1 FARP2 FDFT1 FDPS FH GAPDHS GFM2 GJB1
GLMP GPR143 HARBI1 HMGCR HMGCS1 HPS5 HSD17B7 IDI1 IGSF11 INSIG1 IRF4 LDLR LONP2 LRRD1 LRRN4CL LSS MIP MITF MLANA MLIP MMP17 MRPL44 MSMO1 MVD MYO10
MYO5A NSDHL NSG1 OR7A5 OSTM1 P2RX7 PAX3 PIGY PIR PLXNC1 PMEL PNPLA3 PPT2 RAB38 RANBP10 RGS20 RTTN SC5D SCARB1 SCD SDCBP SERPIND1 SLC24A5 SLC25A13 SLC25A15
SLC30A10 SLC9B1 SLCO1B1 SNCA SOCS6 SOX10 SQLE SREBF2 ST3GAL4 ST3GAL6 STAM STARD4 SULT2A1 TANGO6 TEX56P TFAP2A TRPM1 TSNAX-DISC1 TTPA TYR UTP15 XYLB ZCCHC9 ZNF106 ZNF749

Gene set: IDI2-AS1
